# Human enteric coronavirus 4408 small envelope protein (gene: E)

Organism: Homo sapiens
Source: Enrichr library Virus-Host PPI P-HIPSTer 2020
Set type: human proteins that interact, or are predicted to interact, with a virus or viral protein
Resource: http://phipster.org/

Genes (14):
HSPA4, SRC, ARHGEF4, BAG3, STAT1, H3-4, UBC, STAT3, GRB2, H3C1, EP300, CTNNB1, APP, RAD23B
